GO term: entrainment of circadian clock
Species: Xenopus laevis
Database: Gene Ontology annotations
Description: The synchronization of a circadian rhythm to environmental time cues such as light.
Identifier: GO:0009649
Parent terms: is a response to external stimulus; is a regulation of circadian rhythm
Aspect: biological process
Evidence codes: ISS sequence or structural similarity

Genes annotated directly (3):
- gna11.L (guanine nucleotide binding protein (G protein), alpha 11 (Gq class) L homeolog): acts upstream of or within, ISS (occurs in pinealocyte)
- gnaq.S (guanine nucleotide binding protein (G protein), q polypeptide S homeolog): acts upstream of or within, ISS (occurs in pinealocyte)
- gnaq.L (guanine nucleotide binding protein (G protein), q polypeptide L homeolog): acts upstream of or within, ISS (occurs in pinealocyte)
